Infection By Wuchereria Bancrofti
Homo sapiens, Harmonizome dataset DisGeNET Gene-Disease Associations

Link: https://www.disgenet.org/browser/0/1/0/C0392663
Set type: disease
Association: gene-disease associations curated from genetic association studies
Measurement: genetic association by data aggregation from genome-wide association and other genetic association studies

Genes (8):
- TGM1 (transglutaminase 1)
- TNFRSF1B (TNF receptor superfamily member 1B)
- F13A1 (coagulation factor XIII A chain)
- TLR2 (toll like receptor 2)
- HSPA8 (heat shock protein family A (Hsp70) member 8)
- LOC102724197 (inactive glutathione hydrolase 2)
- GGTLC1 (gamma-glutamyltransferase light chain 1)
- F13B (coagulation factor XIII B chain)
